# Nebl

Organism: Mus musculus
Source: miEAA, miRTarBase mature

microRNAs (2):
mmu-miR-1951, mmu-miR-3095-3p
